Organism: Caenorhabditis elegans
Source: WormEnrichr library GO Biological Process GeneRIF
Set type: genes linked to the term through PubMed papers that mention both

Genes (11):
crp-1 cgt-1 hyl-2 cgt-2 cgt-3 ced-9 age-1 apg-1 let-767 asm-3 daf-2

Set: ceramide biosynthetic process (GO:0046513)
